histone arginine methylation (GO:0034969)
Drosophila melanogaster, FlyEnrichr library GO Biological Process 2018

Set type: genes annotated to a Gene Ontology biological process

Genes (11):
Art7 Art1 LKRSDH Art8 Art6 Art4 Art3 csul Art9 Art2 CG32152
